Set: Fever-associated acute infantile liver failure syndrome ORPHA:464724
Species: Homo sapiens
Database: Enrichr library Orphanet Augmented 2021
Set type: genes associated with a disease
Resource: http://www.orphadata.org/

Genes (102):
ABCE1, ANAPC1, AQR, ARFGEF2, ASCC3, CAND1, CAPRIN1, CDC27, CEP192, CKAP5, CLTC, CNOT1, COG5, COPB1, CUL5, DCAF17, DDX1, DHX15, DHX29, DHX9, ELP1, EPRS1, FANCM, FASTKD2, G3BP1,
GEMIN5, GFM2, GTF3C3, HBS1L, HEATR1, HECTD1, IARS1, ICE1, IDE, INTS2, IPO11, IPO7, KLHL11, LARP4, LARS1, LRPPRC, LRRC40, MATR3, MIB1, MTREX, NAA15, NAA25, NAA35, NBAS, NCBP1,
NOC3L, NOL10, NUP133, NUP153, NUP155, NUP205, NUP54, OPA1, ORC3, PARG, PDS5A, PIK3R4, POLA1, POLR2B, POLR3B, PPP6R3, PRMT3, RAB3GAP2, RANBP2, RINT1, RNGTT, RTTN, SKIC3, SMARCAD1, TAF2,
TASOR2, TNPO1, TOMM70, TPR, TRIP12, TTC21B, TTC27, UBA6, UBR1, UBR3, UBR5, USP24, USP45, UTP20, VIRMA, WDR36, WDR75, WRN, XPO1, XPO4, XPOT, YME1L1, ZFR, ZMYM4, ZNF644,
ZW10, ZZZ3
